microRNA set: angiostatin binding
Species: Homo sapiens
Database: miEAA, miRPathDB GO Molecular function mature

microRNAs (1):
- hsa-miR-324-3p
